Organism: Canis lupus familiaris
Source: Gene Ontology annotations
Aspect: biological process
Evidence codes: IEA electronic annotation

Genes annotated directly (2):
- FUT4 (fucosyltransferase 4): involved in, IEA
- WNK1 (WNK lysine deficient protein kinase 1): involved in, IEA

GO term: lymphocyte migration into lymph node
The movement of a lymphocyte within the lymphatic system into a lymph node, and its subsequent positioning within defined functional compartments such as sites of cell activation by antigen.
Identifier: GO:0097022
Synonyms: lymphocyte homing
Parent terms: is a lymphocyte migration into lymphoid organs
